# telomere maintenance via telomerase

Organism: Macaca mulatta
Source: Gene Ontology annotations
Aspect: biological process
Evidence codes: IBA biological aspect of ancestor; IEA electronic annotation

The maintenance of proper telomeric length by the addition of telomeric repeats by telomerase.

Genes annotated directly: involved in, IEA (11):
ACD DKC1 HMBOX1 HSP90AA1 HSP90AB1 NHP2 NOP10 POT1 TEP1 WRAP53 XRCC5

Genes annotated directly: involved in, IBA; IEA (4):
- GAR1 (GAR1 ribonucleoprotein)
- RAD50 (RAD50 double strand break repair protein)
- TERF1 (telomeric repeat binding factor 1)
- TERT (telomerase reverse transcriptase)

Genes annotated directly: involved in, IBA (4):
A0A1D5QRA2, A0A5F7ZUD2, PTGES3, RPA1

Identifier: GO:0007004
Synonyms: telomerase-dependent telomere maintenance
Parent terms: is a RNA-templated DNA biosynthetic process; is a telomere maintenance via telomere lengthening
